Organism: Homo sapiens
Source: miEAA, miRTarBase mature

microRNAs (2):
- hsa-miR-186-5p
- hsa-miR-193b-3p

microRNA set: DAGLB
